microRNA set: SOD3
Species: Homo sapiens
Database: miEAA, miRTarBase mature

microRNAs (1):
hsa-miR-21-5p
